Organism: Candida dubliniensis CD36
Source: Gene Ontology annotations
Aspect: cellular component
Evidence codes: IEA electronic annotation

Genes annotated directly (3):
- TOR1 (phosphatidylinositol kinase-related protein kinase): located in, IEA
- CD36_19100 (DNA-binding ATPase): located in, IEA
- VTI1 (v-SNARE protein): located in, IEA

Further genes annotated to more specific terms (15):
ATG1, HSE1, IML1, VPS27, PTC6, CD36_64604, CD36_04880, STV1, VMA13, CD36_15810, CD36_80160, CD36_71740, CD36_31570, VMA10, ATG9

GO term: vacuolar membrane
The lipid bilayer surrounding the vacuole and separating its contents from the cytoplasm of the cell.
Identifier: GO:0005774
Parent terms: is a bounding membrane of organelle; part of vacuole
Child terms with annotated genes: vacuolar proton-transporting V-type ATPase complex (3); Ragulator complex (2); lytic vacuole membrane (10)
